Organism: Mus musculus
Source: DoRothEA, low-confidence levels D and E
Confidence scale: A (highest, curated) to E (lowest, predicted from motifs or co-expression)

Confidence E, positive mode of regulation (272):
1600014C10Rik, 5730455P16Rik, Acot10, Acot9, Adcy6, Add1, Adnp, Agl, Ago1, Ago4, Akap11, Anapc4, Ankfy1, Ankrd44, Ankrd52, Apc, Arhgef11, Arhgef40, Arpin, Arsg, Ash2l, Aste1, Bace1, Baz1b, BC004004,
Bclaf3, Brd3, C2cd5, Camk2g, Casp8, Cc2d1b, Ccdc39, Ccdc88a, Cdc42bpa, Cdk5rap2, Cds2, Cep120, Cep63, Cep78, Cept1, Cgrrf1, Chd8, Ciao1, Cmtr1, Cog1, Cog2, Coq10a, Coq6, Cox11, Crot,
Cyb5rl, Cyp4v3, Dcbld2, Ddhd2, Ddx17, Dennd10, Depdc5, Dhx16, Dhx33, Dhx57, Dis3l, Dmxl2, Dnaaf9, Dnah1, Dnase1l1, Dnmt3a, Dpf2, Dpy19l3, Dpy19l4, Dync1li2, Edrf1, Eef2k, Eif2ak4, Eif2b1, Ercc3,
Ermap, Ermard, Ermardl2, Etaa1, Exo5, Exoc1, Exoc7, Exog, Fam120b, Fam120c, Fam168a, Fam76a, Fancm, Fbxo9, Fbxw2, Fech, Fign, Fkbp15, Fktn, Fpgt, Fus, Gins1, Git2, Golga1, Gopc,
Gpatch8, Gsap, Gtf2ird2, Hectd2, Hectd3, Hgsnat, Hif1an, Ica1l, Ift54, Ift88, Ikzf4, Inca1, Inka2, Inpp4a, Ints8, Ipo8, Ipo9, Irak4, Kansl3, Katnal1, Kdm3b, Kdm4a, Klhdc10, Klhl12, Kmt5b,
Kpna1, Krit1, Lancl1, Larp7, Lonp2, Man2a2, Man2b2, Mcm3ap, Mdc1, Mfn1, Mppe1, Mtnap1, Mtx3, Nbn, Nhlrc3, Nme6, Nrde2, Nsmaf, Nuak1, Ogg1, Parn, Parp4, Pcyt1a, Pgbd1, Phldb1,
Pias3, Pigb, Pigc, Pip4k2b, Pkn2, Poc5, Poli, Ppip5k2, Prdm11, Psip1, Rab11fip2, Rabep1, Rabl2, Rad50, Rad51d, Rbm22, Rbm45, Rcbtb1, Rcbtb2, Rdh5, Rfc5, Rfx5, Rmdn1, Rmp64, Rnf115,
Rnf170, Runx1t1, Saal1, Sap30l, Sarm1, Saxo6, Scyl3, Sec22c, Senp7, Sephs1, Setd1b, Setdb1, Setdb2, Slc16a5, Slc25a46, Slc35a5, Slc35b4, Slc36a1, Slc9a8, Slf2, Slfn1, Slfn2, Slfn3, Slfn4, Smarcd1,
Smim10l1, Snrnp200, Snx14, Snx15, Snx6, Spg11, Spry3, Strip1, Taok2, Tecpr2, Tex261, Tfcp2, Tia1, Tirap, Tk2, Tlr6, Tmem14c, Tmem168, Tmem17, Tmem220, Tmem62, Tmub2, Tmx3, Tnrc6a, Tnrc6c,
Trappc6b, Trdmt1, Trim37, Trim44, Ttc13, Tubgcp3, Uba3, Ube3b, Ubtf, Upf3a, Urod, Usp19, Vps11, Vps26b, Vps33a, Vps39, Vps45, Vps52, Vsig10, Washc2, Wdr11, Wwp2, Ylpm1, Zbtb14, Zbtb40,
Zc3h10, Zc3h4, Zcchc4, Zfp142, Zfp3, Zfp318, Zfp354c, Zfp397, Zfp512b, Zfp618, Zfp652, Zfp69, Zfp740, Zfp78, Zfp94, Zfy1, Zfy2, Zfyve26, Zhx3, Zmym4, Zscan29, Zxdc

Transcription factor: Zfp641 (zinc finger protein 641)
